# FABP2

Organism: Homo sapiens
Source: miEAA, miRTarBase mature

microRNAs (5):
hsa-miR-4696, hsa-miR-3675-3p, hsa-miR-451b, hsa-miR-520f-5p, hsa-miR-3667-5p
